# FOXF1 (forkhead box F1)

Organism: Homo sapiens
Source: TransmiR v3, literature

Activated microRNAs (1):
- hsa-mir-342: Beas-2B, ChIP; PMID 32758486
